Organism: Candida dubliniensis CD36
Source: Gene Ontology annotations
Aspect: biological process
Evidence codes: IEA electronic annotation

Genes annotated directly (1):
- POR1 (porin): acts upstream of or within, IEA

Further genes annotated to more specific terms (1):
- CD36_70480 (fluoride transporter)

GO term: monoatomic anion transmembrane transport
The process in which a monoatomic anion is transported across a membrane. Monatomic anions (also called simple anions) are negatively charged ions consisting of exactly one atom.
Identifier: GO:0098656
Synonyms: anion transmembrane transport
Parent terms: is a monoatomic anion transport; is a monoatomic ion transmembrane transport
Child terms with annotated genes: fluoride transmembrane transport (1)
